Organism: Homo sapiens
Source: DisGeNET, all sources
Class: Disease or Syndrome

Score below 0.1, mostly text-mined (7):
- CREM (cAMP responsive element modulator)
- ETV1 (ETS variant transcription factor 1)
- NPPA (natriuretic peptide A)
- RAC1 (Rac family small GTPase 1)
- RNASE1 (ribonuclease A family member 1, pancreatic)
- MIR133B (microRNA 133b)
- MIR328 (microRNA 328)

Disease: Atrial dilatation
UMLS: C0264734
